# CILIARY BASAL BODY

Organism: Homo sapiens
Source: Enrichr library COMPARTMENTS Curated 2025
Set type: proteins located in a subcellular compartment
Resource: https://compartments.jensenlab.org/Search

Genes (153):
ENKD1, DZIP1L, CCDC88A, RPGR, NEDD1, IFT20, TBC1D30, CDK10, SPACA9, EVC, IFT140, DYNC2LI1, B9D2, DRC4, SSX2IP, DRC2, TOGARAM1, PSMB4, TTLL4, FBXW8, RABL2B, BBS5, GLE1, SAXO2, TTLL7,
CPLANE2, NME3, CFAP157, TTLL11, PRKD2, TTLL2, AGBL2, TTLL10, INTU, CIMAP3, RTTN, CILK1, CFAP126, CEP131, RAB8A, ODAD3, LCA5, FBF1, CIMIP2A, TTLL1, CEP41, NUDT19, BBS4, CFAP100, CDKL5,
SPATA7, MLF1, BBS7, RABEP2, MARK4, CFAP184, CCDC66, SAXO1, TBATA, ODF2, PKHD1, IFT54, FANK1, CEP250, IFT57, JADE1, CAMSAP2, POC1A, PDZD2, MKS1, LUZP1, OFD1, FAM161A, CSNK1D, IFT56,
DYNC2I2, WDR11, B9D1, RAB3IP, TTLL6, NPHP4, CDC14A, IFT88, WDR35, CFAP206, PCM1, CIBAR1, POC1B, PTPN23, ATXN10, TTLL13, PRKCA, BBOF1, KIF7, ARHGAP35, CDC45, CADPS2, CFAP410, IFT122, TAPT1,
CCDC178, ODF2L, CYLD, CFAP70, RPGRIP1L, AHI1, CEP19, PJA2, ENTR1, KIAA0586, IFT81, MAPK15, DRC10, AURKA, CFAP263, DAW1, TTLL9, WRAP73, AGBL4, PTK2, CCDC61, EFHC2, CAMSAP3, BBS2, DLG5,
SAXO4, RILPL1, TBC1D7, ERC1, CEP78, CEP20, TBC1D31, TOPORS, RAB28, DAAM1, CCSAP, MKKS, KNCN, HDAC6, IFT172, RILPL2, DZIP1, NEDD9, ARMC9, CCDC170, CSNK1A1, TTC8, PRICKLE1, SSNA1, CIBAR2,
CCDC146, TTBK2, CFAP20
